Organism: Homo sapiens
Source: Enrichr library Rummagene signatures
Set type: gene sets mined from supplementary tables of open-access papers
Resource: https://rummagene.com/

Labelled up (89):
- AHDC1 (AT-hook DNA binding motif containing 1)
- AKAP9 (A-kinase anchoring protein 9)
- ATG7 (autophagy related 7)
- ATP8A1 (ATPase phospholipid transporting 8A1)
- ATRNL1 (attractin like 1)
- BAIAP2 (BAR/IMD domain containing adaptor protein 2)
- BCAS1 (brain enriched myelin associated protein 1)
- BICDL1 (BICD family like cargo adaptor 1)
- BIN1 (bridging integrator 1)
- CADM1 (cell adhesion molecule 1)
- CADPS2 (calcium dependent secretion activator 2)
- CBS (cystathionine beta-synthase)
- CCDC91 (coiled-coil domain containing 91)
- CD44 (CD44 molecule (IN blood group))
- CDC42BPB (CDC42 binding protein kinase beta)
- CHD8 (chromodomain helicase DNA binding protein 8)
- CHKB (choline kinase beta)
- CTNNA3 (catenin alpha 3)
- DAPK1 (death associated protein kinase 1)
- DEAF1 (DEAF1 transcription factor)
- DLG1 (discs large MAGUK scaffold protein 1)
- DMPK (DM1 protein kinase)
- DNM1L (dynamin 1L)
- DNMT3A (DNA methyltransferase 3 alpha)
- EFR3A (EFR3 homolog A)
- EHMT1 (euchromatic histone lysine methyltransferase 1)
- EML1 (EMAP like 1)
- EPHB2 (EPH receptor B2)
- ERBB4 (erb-b2 receptor tyrosine kinase 4)
- ERBIN (erbb2 interacting protein)
- FOLH1 (folate hydrolase 1)
- FOLH1B (folate hydrolase 1B (pseudogene))
- GABRA1 (gamma-aminobutyric acid type A receptor subunit alpha1)
- GALNT14 (polypeptide N-acetylgalactosaminyltransferase 14)
- GNAS (GNAS complex locus)
- GPHN (gephyrin)
- GPR37 (G protein-coupled receptor 37)
- GRIN1 (glutamate ionotropic receptor NMDA type subunit 1)
- GSN (gelsolin)
- HDAC4 (histone deacetylase 4)
- JMJD1C (jumonji domain containing 1C)
- KHDRBS3 (KH RNA binding domain containing, signal transduction associated 3)
- KIF13B (kinesin family member 13B)
- LPL (lipoprotein lipase)
- LRP2 (LDL receptor related protein 2)
- MAL (mal, T cell differentiation protein (MAL blood group))
- MCC (MCC regulator of Wnt signaling pathway)
- MCM4 (minichromosome maintenance complex component 4)
- MYO16 (myosin XVI)
- NRXN1 (neurexin 1)
- NRXN2 (neurexin 2)
- NUP133 (nucleoporin 133)
- OCRL (OCRL inositol polyphosphate-5-phosphatase)
- OPRM1 (opioid receptor mu 1)
- PAX6 (paired box 6)
- PDE1C (phosphodiesterase 1C)
- PDE4A (phosphodiesterase 4A)
- PDE4B (phosphodiesterase 4B)
- POGZ (pogo transposable element derived with ZNF domain)
- PRUNE2 (prune homolog 2 with BCH domain)
- PSMD10 (proteasome 26S subunit, non-ATPase 10)
- PTPRT (protein tyrosine phosphatase receptor type T)
- PVALB (parvalbumin)
- RIT2 (Ras like without CAAX 2)
- RPS6KA2 (ribosomal protein S6 kinase A2)
- SATB2 (SATB homeobox 2)
- SLC1A2 (solute carrier family 1 member 2)
- SLC4A10 (solute carrier family 4 member 10)
- SLC6A1 (solute carrier family 6 member 1)
- SND1 (staphylococcal nuclease and tudor domain containing 1)
- SOX5 (SRY-box transcription factor 5)
- SPARCL1 (SPARC like 1)
- STK39 (serine/threonine kinase 39)
- SYNE1 (spectrin repeat containing nuclear envelope protein 1)
- SYT17 (synaptotagmin 17)
- TAF1C (TATA-box binding protein associated factor, RNA polymerase I subunit C)
- TBR1 (T-box brain transcription factor 1)
- TCF7L2 (transcription factor 7 like 2)
- TERF2 (telomeric repeat binding factor 2)
- THRA (thyroid hormone receptor alpha)
- TOP3B (DNA topoisomerase III beta)
- TRIP12 (thyroid hormone receptor interactor 12)
- TSPAN7 (tetraspanin 7)
- TSPOAP1 (TSPO associated protein 1)
- TTN (titin)
- UBE3C (ubiquitin protein ligase E3C)
- VPS13B (vacuolar protein sorting 13 homolog B)
- XPC (XPC complex subunit, DNA damage recognition and repair factor)
- ZMYND11 (zinc finger MYND-type containing 11)

Gene list: PMC5844893-41598 2018 22753 MOESM19 ESM.xlsx-ASD Susceptable Up genes-Gene Name
Study: PMC5844893
